Disease: Parkinson's disease 23
Species: Saccharomyces cerevisiae S288C
Database: Alliance of Genome Resources disease annotations
Description: An early-onset Parkinson disease that has material basis in homozygous or compound heterozygous mutation in the VPS13C gene on chromosome 15q22.
Identifier: DOID:0060896
Synonyms: autosomal recessive early-onset Parkinson's disease 23; autosomal recessive early-onset Parkinson disease 23; PARK23; VPS13C-related condition
Parent terms: is a autosomal recessive disease; is a early-onset Parkinson's disease
Evidence codes: IEA electronic annotation; IMP mutant phenotype; ISS sequence or structural similarity

Associated genes (1):
- VPS13 (membrane morphogenesis protein VPS13): implicated, IMP PMID:30093493; ISS based on VPS13C (Hsa) PMID:30093493 | implicated via orthology, IEA based on VPS13C (Hsa)
